Organism: Xenopus tropicalis
Source: Gene Ontology annotations
Aspect: molecular function
Evidence codes: IBA biological aspect of ancestor; IEA electronic annotation

Genes annotated directly (2):
- lbr (lamin B receptor): enables, IEA; IBA
- tm7sf2 (transmembrane 7 superfamily member 2): enables, IEA; IBA

GO term: Delta14-sterol reductase activity
Catalysis of the reaction: NADP+ + 4,4-dimethyl-5-alpha-cholesta-8,24-dien-3-beta-ol = NADPH + H+ + 4,4-dimethyl-5-alpha-cholesta-8,14,24-trien-3-beta-ol.
Identifier: GO:0050613
Synonyms: C-14 sterol reductase activity; D14-sterol reductase activity; sterol C-14 reductase activity
Parent terms: is a oxidoreductase activity, acting on the CH-CH group of donors, NAD or NADP as acceptor
